Organism: Mus musculus
Source: Enrichr library ChEA 2022
Set type: target genes near binding peaks of a transcription factor in ChIP experiments
Resource: https://maayanlab.cloud/chea3/

Genes (1557):
A2m, Aacs, Aarsd1, Abca3, Abca6, Abcc10, Abce1, Abcg8, Abi1, Ablim3, Abt1, Abtb1, Acacb, Acad10, Acads, Acbd5, Acer1, Ccr9, Aco1, Acot4, Acot7, Acsbg2, Acsl6, Acsm4, Actn1,
Actr3, Acvr2a, Adam28, Adam29, Adamdec1, Adamts8, Adamtsl5, Adar, Add3, Ado, Adora1, Adra1d, Adra2a, Agbl5, Agk, Agtpbp1, Ahctf1, Ahcy, Ahi1, Aicda, Aida, Akap9, Akt3, Alb, Aldh1b1,
Alg10, Alk, Ambra1, Ammecr1l, Anapc11, Anapc16, Ang, Angptl6, Ank2, Ank3, Ankrd33, Ankrd37, Ankrd44, Ankrd9, Ano4, Ap2a2, Ap2b1, Ap3b1, Ap3d1, Ap3m2, Ap4e1, Ap4s1, Apbb2, Aplp2, Apold1,
Aqp8, Arcn1, Arhgap12, Arhgap18, Arhgap26, Arhgap27, Arhgap29, Arhgap30, Arhgef1, Arhgef12, Arhgef18, Arid1a, Arid3a, Arih1, Arl16, Arl4d, Arl5b, Armc5, Armc7, Arnt, Arpc3, Arpc5, Arpc5l, Arrdc3, Arrdc4,
Asap2, Asb4, Ash2l, Asnsd1, Asph, Atf3, Atg16l2, Atp13a3, Atp2a2, Atp6v0a1, Atp6v1d, Atp6v1e1, Atp6v1h, Atp8b3, Atxn7l3, Avpi1, B3galnt1, B3galt2, B4galnt4, B9d1, Bag3, Bahcc1, Baiap2, Barhl2, Basp1,
Baz2a, Bbs2, Bcar3, Bcas1, Bcl11b, Bcl9l, Bend3, Bfsp2, Birc2, Birc6, Blcap, Bmp8a, Bok, Bpgm, Bptf, Brd4, Brip1, Bsdc1, Bsx, Btbd1, Btbd19, Btg1, C1ql2, C1qtnf7, Cables1,
Cacna1h, Cacng2, Cacng3, Cacng5, Cadm3, Cadps, Calcoco1, Calm2, Calm3, Camk2g, Capn11, Capn8, Capns2, Caprin2, Capza2, Capzb, Carns1, Cblb, Cbln3, Cbln4, Cbr4, Cbx6, Cc2d2a, Ccdc121, Ccdc122,
Ccdc124, Ccdc13, Ccdc148, Ccdc66, Ccdc73, Ccdc8, Ccdc83, Ccdc85a, Ccdc97, Ccl17, Ccnc, Ccnt2, Cd244a, Cd247, Cd276, Cd44, Cd63, Cd84, Cdc14b, Cdc42se2, Cdc73, Cdca2, Cdh1, Cdh11, Cdh3,
Cdh4, Cdh5, Cdh7, Cdh9, Cdhr2, Cdk12, Cdk14, Cdk17, Cdk2ap1, Cdkl4, Cdkn1c, Cdkn2b, Cdr2, Cds2, Cebpa, Celsr3, Cenpb, Cenpv, Cep97, Cfap184, Cfc1, Cfl2, Cftr, Chaf1a, Chchd5,
Chd2, Chd5, Chd7, Chd8, Chgb, Chit1, Chmp2b, Chmp4b, Chmp7, Chn1, Chpf, Chrna1, Chst12, Chtf8, Cideb, Cited1, Cited2, Clasp1, Clcn3, Clcnka, Cldn12, Clec11a, Clec4f, Clstn1, Cltc,
Clu, Cmbl, Cmtm6, Cndp1, Cndp2, Cnih3, Cnnm3, Cnot1, Cnot12, Cnst, Cntn1, Cntn2, Cntn6, Cntnap4, Coch, Cog3, Col11a1, Col15a1, Col19a1, Colec10, Coq2, Coq3, Coq4, Coro1a, Coro1b,
Cox18, Cox5b, Cox6a2, Coxfa4l2, Cpa3, Cpeb4, Cpsf7, Cpvl, Cr1l, Crb2, Crebl2, Crh, Crhr1, Crip2, Crlf2, Crls1, Cry2, Crym, Csrnp1, Csrp2, Ctbp1, Ctbs, Ctcf, Ctdsp1, Ctdspl,
Ctso, Cttnbp2nl, Cul4b, Cwc15, Cxxc5, Cyb5b, Cyb5r2, Cyfip2, Cyp11a1, Cyp11b1, Cyp24a1, Daam1, Dab1, Dach1, Dact1, Dazap2, Dbi, Dcaf5, Dcakd, Dcbld2, Dcp1a, Dcst1, Dctd, Ddi1, Ddx10,
Ddx21, Ddx24, Ddx28, Ddx46, Ddx50, Ddx54, Ddx56, Ddx6, Dennd1b, Dennd3, Dennd4c, Depdc7, Dgcr6, Dhcr7, Dhodh, Dhrsx, Dhx30, Dhx33, Dhx9, Dip2a, Dis3l, Dkk3, Dlat, Dleu7, Dap3,
Dll1, Dlx6, Dmap1, Dmrt3, Dmtn, Dnaja1, Dnaja2, Dnajc15, Dnajc19, Dnajc24, Dnajc7, Dnm3, Dnpep, Dock5, Dok5, Dpf1, Dph1, Dpp10, Dpt, Dpy19l4, Dpyd, Dpysl2, Dpysl3, Drg2, Dsel,
Dstn, Dtx1, Dusp12, Dusp14, Dusp6, Dusp7, Dut, Dvl2, E2f1, Eapp, Ebag9, Ebf1, Ebf2, Ech1, Edaradd, Ednrb, Efcab10, Efhd2, Efna1, Efna5, Egflam, Egr1, Egr3, Eif1ad, Eif4ebp1,
Elavl2, Elavl4, Elf1, Elf2, Elf3, Elfn1, Elk4, Ell, Emilin1, Eml1, Eml5, Enah, Engase, Enho, Eno4, Enox1, Enpp4, Enpp7, Entpd1, Eomes, Epas1, Epha3, Epha4, Epha7, Ephb3,
Epn1, Epn2, Epyc, Erap1, Erc2, Ercc2, Erg, Eri3, Erich1, Esam, Esco1, Esf1, Espn, Esr1, Esyt1, Etfdh, Etnk2, Etv5, Etv6, Evx2, Ext1, Eya2, F3, F5, Fam163b,
Fam169a, Fam3c, Fat1, Fat4, Fbln5, Fbxl20, Fbxl3, Fbxo25, Fbxo28, Fbxo32, Fbxo47, Fbxw4, Fbxw7, Fcamr, Fcer1g, Fcho2, Fem1b, Fgd1, Fgf1, Fgf7, Fgfr1, Fgfr2, Fibin, Fibp, Fkbp3,
Flrt1, Flrt2, Fmn2, Fmod, Fnbp1, Fos, Fosb, Foxb1, Foxp2, Fras1, Frmd4a, Frzb, Fut8, Fut9, Fyttd1, Fzd5, Fzd8, Fzr1, G3bp2, G6pc2, Gab1, Gabarapl2, Gabrb2, Gabrb3, Gad2,
Galnt1, Galnt3, Gata4, Gatm, Gcat, Gclm, Gfral, Gga1, Ggnbp2, Ghr, Gins2, Gipc3, Gk2, Glb1l, Glce, Gli2, Glis2, Glmn, Glo1, Gls, Gls2, Glt8d1, Glul, Gm2a, Gna14, Gnai2,
Gnai3, Gnaq, Gnb1l, Gnb2, Gne, Gng2, Gng7, Gnrh1, Golgb1, Gorab, Gpa33, Gpam, Gpatch2, Gpr137, Gpr151, Gpr161, Gpr171, Gpr26, Gpr37l1, Gpr68, Gpx8, Gramd1b, Greb1l, Gria2, Grik1,
Grik3, Grip1, Grm2, Grm8, Grn, Gse1, Gstt2, Gtf2f2, Gtf2h2, Gtf3c3, Gtf3c6, Gucy1a2, Haao, Hacl2, Hdac7, Hdac9, Hddc3, Hdgfl1, Heatr1, Hemk1, Hexim2, Hey2, Hgd, Hhat, Hic2,
Hif1an, Higd2a, Hipk1, Hivep2, Hmga1, Hmgxb4, Hmx3, Hnrnpf, Hnrnph1, Hnrnpm, Hoxb4, Hrh1, Hs3st3b1, Hsd17b12, Hsp90aa1, Hsp90ab1, Htr2a, Hydin, Icos, Id2, Ier2, Ier5, Ifih1, Ifna4, Ifnk,
Ifrd1, Ift56, Ift57, Igdcc4, Igf1r, Igf2bp1, Igfbp4, Igfbpl1, Igsf21, Ikbip, Il10, Il12b, Il15, Il17rc, Il22ra2, Il31ra, Il3ra, Ilf2, Ilkap, Immp1l, Impg1, Ing2, Inhbb, Inpp4b, Inppl1,
Ints12, Ints7, Intu, Iqsec1, Irf2bp2, Isca2, Isg20, Islr2, Ism1, Itgal, Itgav, Itgb1, Itgb8, Itm2b, Iyd, Jag1, Jag2, Jam3, Jarid2, Jazf1, Josd1, Jph2, Jph4, Jup, Kank2,
Kat2a, Kazald1, Kbtbd12, Kbtbd2, Kbtbd3, Kcnc3, Kcnip1, Kcnj16, Kcnk9, Kcnmb4, Kcnq4, Kcnt2, Kctd12, Kctd16, Kctd19, Kctd4, Kctd9, Kdm1a, Kdm3a, Kdm3b, Kdm4d, Kdm5a, Kdm6b, Kdsr, Khsrp,
Kif13b, Kif16b, Kif24, Kif2c, Kif5b, Kifap3, Kit, Klf1, Klf12, Klf14, Klf7, Klf9, Klhdc2, Klhl1, Klhl15, Klhl2, Klhl21, Kmo, Kndc1, Kpna1, Kptn, Kras, Krr1, Krt73, Krtap4-1,
Krtap4-16, Krtap5-1, Kynu, Lactb, Lag3, Lama5, Lamc1, Lamc2, Larp4b, Lats2, Lcorl, Ldb1, Lefty2, Leng8, Leo1, Lhx4, Lifr, Lim2, Lima1, Limd1, Limk1, Lims1, Lin28a, Lin7a, Lipg,
Lmna, Lmo4, Lmtk2, Lmx1b, Lonp1, Lonrf2, Loxl2, Lpar6, Lpgat1, Lpin1, Lpin2, Lrch1, Sap25, Lrfn3, Lrrc17, Lrrc25, Lrrc36, Lrrc42, Lrrc57, Lrrc8d, Lrrn1, Lrrtm2, Lsm14a, Lsm6, Ltbp3,
Ltv1, Lyrm4, Lysmd4, Macf1, Macrod1, Mael, Mageb16, Magi3, Mak16, Maneal, Map2k2, Map3k9, Mapk4, Mapk6, Mapkapk5, Mapt, Marco, Mars2, Masp1, Maz, Mbnl2, Mc4r, Mcc, Mcoln1, Mdk,
Med4, Mef2d, Megf8, Meis2, Mepce, Met, Mettl14, Mex3b, Mfn1, Mfsd11, Mfsd2a, Mgat4a, Mgat4c, Mib2, Mipep, Mlana, Mlf1, Mllt11, Mmaa, Mmp27, Mmrn1, Mnat1, Mogat2, Mpped2, Mprip,
Mpzl1, Mras, Mrpl15, Mrpl3, Mrpl37, Mrpl38, Mrpl45, Mrps10, Mrps14, Mrps31, Mrps28, Msh4, Msh5, Msi1, Msto1, Mta2, Mtbp, Mtf2, Mtmr11, Mtmr9, Mtrf1l, Muc20, Mxi1, Mybl1, Mycbp2,
Myef2, Myf6, Mynn, Myo3b, Naa50, Nab1, Nab2, Nags, Nans, Nap1l5, Napb, Nat10, Nav3, Nbr1, Ncan, Nckap5, Ndfip1, Ndfip2, Ndn, Ndufa3, Ndufaf1, Ndufb9, Ndufs1, Ndufs2, Ndufs7,
Ndufs8, Nedd4, Negr1, Nek7, Nell2, Neo1, Neurod1, Nfat5, Nfatc4, Nfe2l1, Nfe2l2, Nfia, Ngdn, Nhsl1, Ninl, Nipbl, Nkx2-1, Nlrp14, Nme7, Nmnat2, Nmu, Nobox, Noc3l, Nol11, Myc,
Nol6, Nos1ap, Nosip, Notch3, Noto, Noxo1, Npas4, Npc1, Npl, Npm1, Npm2, Npnt, Npy, Nr1d1, Nr2c1, Nr2f1, Nr3c1, Nr4a3, Nr5a2, Nrcam, Nrp1, Nrxn1, Nsfl1c, Nsmce2, Nsmce4a,
Ntsr1, Nub1, Nucks1, Nudt1, Nudt16l1, Nudt18, Nudt6, Nuf2, Nufip1, Nup54, Nup85, Nup93, Nvl, Nxn, Oc90, Ogdhl, Ogn, Ogt, Olfm1, Olfm2, Olfm4, Olfml3, Opalin, Opn3, Osbpl1a,
Osbpl9, Osmr, Otc, Otos, Otud4, P2rx4, P2ry1, Pafah1b2, Pak1ip1, Pam, Pappa2, Pard6b, Park7, Parp1, Parp11, Parp16, Parva, Patl1, Pax5, Paxip1, Pbk, Pbx1, Pbx3, Pbxip1, Pcbp2,
Pcdh10, Pcdh17, Pcdh8, Pcdh9, Pcdhgc5, Pcif1, Pcsk1, Pcsk5, Pcyox1l, Pdc, Pdcd5, Pdcd7, Pde1a, Pde2a, Pde5a, Pde8a, Pdp1, Pdp2, Pdss2, Pdxdc1, Pdzrn4, Pef1, Peli1, Pex5, Pex7,
Pgap1, Pgbd1, Pglyrp1, Pgm1, Phactr4, Phc1, Phf12, Phf19, Phf21b, Phf3, Phldb3, Phlpp1, Pias2, Pigm, Pik3c2g, Pik3r6, Pin1, Pitpnm3, Pitx2, Pknox2, Pkp2, Pla2g4a, Plaa, Plac8, Plag1,
Plat, Plau, Plcb1, Plce1, Plekha5, Plekha6, Plekhb1, Plin3, Plrg1, Plxdc1, Plxnc1, Pnn, Pnoc, Pnpla8, Poc1b, Poc5, Pogk, Pogz, Pold4, Polg, Polg2, Polr2a, Polr2j, Polr3d, Polr3e,
Polr3gl, Pomp, Popdc1, Postn, Pou2f1, Pou3f1, Pou3f2, Pou3f4, Pou5f2, Pou6f1, Ppargc1a, Ppip5k2, Ppm1f, Ppp1r14b, Ppp1r15b, Ppp1r9b, Ppp2r2a, Ppp2r5a, Ppp3ca, Prdm11, Prdx6, Prep, Prickle2, Prim2, Prkag2,
Prkar2a, Prkci, Prlhr, Prmt5, Prnp, Prps1l1, Prrc1, Prrx1, Prss8, Prtg, Psma7, Psmb2, Psmd1, Psmd11, Psmd14, Ptch1, Ptgfrn, Ptgs2, Pth1r, Ptk7, Ptma, Ptov1, Ptp4a2, Ptprd, Ptprj,
Ptprk, Ptprm, Ptprs, Ptprz1, Ptrh2, Pum2, Purb, Pvr, Pwwp2a, Pmp22, Pxn, Pygl, Pygo2, Qprt, Qrsl1, Qsox2, Rab11a, Rab11fip1, Rab19, Rab33b, Rab3c, Rab3gap2, Rab4b, Rabac1, Rabep1,
Rabep2, Rabif, Rac1, Rad18, Rad23b, Radil, Rai1, Ralgps2, Ralyl, Ranbp6, Ranbp9, Rap1b, Rarg, Rarres1, Rasgef1b, Raver1, Rbm14, Rbm15, Rbm25, Rbm28, Rbm33, Rbm34, Rbm38, Rbpms2, Dsc1,
Rce1, Rcor3, Rdh14, Reep3, Reep4, Relb, Repin1, Reps1, Rfc2, Rfc5, Rffl, Rfx7, Rgmb, Rgs2, Rgs5, Rgs7, Rhbdd3, Rhoa, Rhobtb3, Rhof, Ribc2, Ric8b, Rilpl1, Rilpl2, Rimbp3,
Rin1, Rint1, Ripply3, Rit2, Rlf, Rnase12, Rnasel, Rnd2, Rnf11, Rnf145, Rnf152, Rnf157, Rnf169, Rnf2, Rnf220, Rnf31, Rnf5, Rnf7, Rnft1, Robo2, Rock1, Rora, Rpe, Rpgrip1l, Rpl13a,
Rpl22l1, Rpl27, Rpl3, Rpl34, Rpl38, Rpl9, Rpn1, Rps14, Rps15, Rps19bp1, Rps6ka1, Rras, Rrp15, Rrs1, Rsbn1, Rsph1, Rsrc1, Rtkn, Rtkn2, Rtn3, Rtn4ip1, Rxrg, Cabp1, Sack1b, Sack1c,
Sack1h, Sall1, Sall3, Samhd1, Samsn1, Sccpdh, Scgn, Schip1, Scpppq1, Scube3, Scyl3, Sdcbp, Sdccag8, Sdhaf1, Sdhb, Sec16a, Sec24a, Sec24d, Secisbp2l, Sema4b, Sema4c, Sema6a, Sema6b, Sephs1, Sertad4,
Sesn1, Setd5, Setd7, Aig1, Wbp4, Sf3a3, Sfmbt2, Sgcz, Sgsh, Sh2b2, Sh2b3, Sh3bp5, Sh3tc2, Shank2, Shd, Shisa4, Shox2, Siae, Sipa1l3, Sirt4, Six1, Six4, Six6, Skil, Slc12a9,
Slc16a13, Slc17a9, Slc19a2, Slc22a12, Slc22a8, Slc23a1, Slc25a1, Slc25a12, Slc25a23, Slc25a30, Slc25a32, Slc25a37, Slc25a40, Slc26a6, Slc26a9, Slc27a1, Slc30a4, Slc35d3, Slc35f2, Slc35f4, Slc36a3, Slc39a13, Slc3a2, Slc44a1, Slc45a4,
Slc4a9, Slc5a7, Slc7a5, Slc8a2, Slco1c1, Slco4a1, Slitrk5, Smad5, Smad6, Smarca2, Smarcal1, Smarcd2, Smc2, Smchd1, Smg7, Smndc1, Smyd3, Snd1, Snn, Snph, Snrpd3, Snrpe, Sntb2, Sntn, Snx12,
Snx24, Snx6, Sobp, Socs3, Son, Sord, Sort1, Sos1, Sox2, Sox21, Sp4, Sp9, Spag7, Spata13, Spata17, Spata9, Spc25, Spcs3, Spg11, Sphk2, Spr, Spred1, Spred2, Spry2, Spry4,
Spsb2, Spsb4, Sqle, Srgap2, Srl, Srp9, Srrm3, Srrt, Ssh3, Sstr1, St3gal2, St6galnac6, St8sia4, Stac, Stambp, Stard10, Stk11, Stk38, Stmn1, Stmn2, Stmn4, Strbp, Strn, Stx16, Stx17,
Stx18, Sufu, Sugt1, Supt3, Surf4, Surf6, Suv39h2, Sv2a, Sv2c, Synj1, Syt14, Syt4, Syt5, Taco1, Tacr2, Tatdn3, Tbca, Tbck, Tbl1xr1, Tbx2, Tcea2, Me1, Tcf21, Tcf3, Tcf4,
Tcf7l1, Tcof1, Tdrd6, Tecr, Tectb, Tef, Tet1, Them4, Themis, Thrb, Tia1, Tigd2, Tjp1, Tjp3, Tle3, Tle4, Tll1, Tln1, Tlx3, Tm2d1, Tmcc3, Tmeff1, Tmem100, Tmem101, Tmem107,
Tmem184c, Tmem185b, Tmem37, Tmem41b, Tmem63a, Tmpo, Tmprss12, Tmprss2, Tmtc2, Tnfsf4, Tnip1, Tnni1, Tnni3k, Tnrc18, Top2b, Top3b, Tor1aip2, Tor1b, Tox, Tox3, Tpt1, Traf3, Traf7, Tram1l1, Trappc3,
Trappc9, Trhde, Trhr, Trim16, Trim27, Trim45, Trim55, Trim58, Trim60, Trim67, Trim71, Trim8, Trip4, Trmu, Troap, Trpm8, Trpv2, Trrap, Tsc1, Tsen15, Tsfm, Tshz1, Tsku, Tsn, Tspan18,
Tspan7, Tspan8, Tspan9, Ttc1, Ttc29, Ttc32, Ttc9b, Ttl, Ttn, Tuba1a, Tubgcp3, Tusc3, Twist1, Txndc8, Tyw2, Uap1, Ubac1, Ubash3a, Ube2d1, Ube2f, Ube2k, Ube3c, Ubl3, Ubr2, Ubxn7,
Uck1, Uck2, Uckl1, Ufc1, Ugcg, Unc119, Unc50, Unc5c, Upk2, Ush2a, Usp10, Uspl1, Ust, Utp3, Utrn, Vamp1, Vangl1, Vdac1, Vgll4, Vim, Vps13a, Vps13d, Vsig8, Vstm2l, Vta1,
Vti1a, Wac, Wasl, Wbp2, Wdr31, Wdr64, Wdsub1, Wipf2, Wnt10a, Wnt2b, Wtap, Wwc2, Wwox, Wwtr1, Xkr5, Xkr7, Xpr1, Xylb, Xylt2, Yeats2, Yipf2, Ywhab, Zbbx, Zbtb2, Zbtb38,
Zbtb45, Zbtb7b, Zc3h12c, Zc3h14, Zc3h15, Zc3h18, Zc3h7a, Zcchc2, Zcchc3, Zcchc9, Zdbf2, Zdhhc14, Zfand1, Zfat, Zfc3h1, Zfhx3, Zfhx4, Zfp3, Zfp37, Zfp62, Zfp64, Zfp69, Zfpm2, Zhx1, Zic1,
Zmym4, Zranb1, Sp2, Zscan2, Zscan21, Zswim4

Gene list: POU3F1 26484290 ChIP-Seq ESCss Mouse
Study: PMID:26484290
